# DG(18:3(6Z,9Z,12Z)/18:2(9Z,12Z)/0:0)

Organism: Homo sapiens
Source: Harmonizome dataset HMDB Metabolites of Enzymes
Set type: metabolite
Association: protein-metabolite associations by manual literature curation
Measurement: association by literature curation

Genes (120):
AGK, AKAP13, ARAF, ARHGAP29, ARHGAP45, ARHGEF2, ARHGEF28, AWAT1, AWAT2, BRAF, CDC42BPA, CDC42BPB, CDC42BPG, CDIPT, CDS1, CDS2, CEL, CHN1, CHN2, CHPT1, CIT, DAGLA, DAGLB, DEF8, DGAT1,
DGAT2, DGAT2L6, DGKA, DGKB, DGKD, DGKE, DGKG, DGKH, DGKI, DGKK, DGKQ, DGKZ, GAL3ST1, GMIP, KSR1, KSR2, LIPC, LIPE, LIPF, LIPG, LPL, MOGAT1, MOGAT2, MOGAT3, MYO9A,
MYO9B, PCYT1A, PDZD8, PGS1, PITPNM1, PLCB1, PLCB2, PLCB3, PLCB4, PLCD1, PLCD3, PLCD4, PLCE1, PLCG1, PLCG2, PLCH1, PLCH2, PLCZ1, PLEKHM1, PLEKHM1P1, PLEKHM3, PLPP1, PLPP2, PLPP3, PNLIP,
PNLIPRP1, PNLIPRP2, PNLIPRP3, PNPLA2, PNPLA3, PNPLA4, PRKCA, PRKCB, PRKCD, PRKCE, PRKCG, PRKCH, PRKCI, PRKCQ, PRKCZ, PRKD1, PRKD2, PRKD3, RACGAP1, RAF1, RAPGEF2, RASGRP1, RASGRP2, RASGRP3, RASGRP4,
RASSF1, RASSF5, ROCK1, ROCK2, SGMS1, SGMS2, SNTG1, STAC, STAC2, STAC3, TNS2, TRPC3, TRPC6, TRPC7, UNC13A, UNC13B, UNC13C, VAV1, VAV2, VAV3

Link: http://www.hmdb.ca/metabolites/HMDB07277
